Organism: Aspergillus nidulans FGSC A4
Source: Gene Ontology annotations
Aspect: molecular function
Evidence codes: IBA biological aspect of ancestor

Genes annotated directly (1):
- ANIA_01202 (protein ndxA): enables, IBA

GO term: 8-oxo-7,8-dihydroguanosine triphosphate pyrophosphatase activity
Catalysis of the reaction: 8-oxo-7,8-dihydroguanosine triphosphate (8-oxo-GTP) + H2O = 8-oxo-7,8-dihydroguanosine diphosphate (8-oxo-GDP) + phosphate. 8-oxo-7,8-dihydroguanosine triphosphate (8-oxo-GTP) is the oxidised form of the free guanine nucleotide and can act as a potent mutagenic substrate for transcription.
Identifier: GO:0008413
Synonyms: 7,8-dihydro-8-oxoguanine-triphosphatase activity; 8-oxo-7,8-dihydroguanine triphosphatase activity; 8-oxo-7,8-dihydroguanosine triphosphatase activity; 8-oxo-GTPase activity
Parent terms: is a nucleoside triphosphate diphosphatase activity
